Organism: Homo sapiens
Source: Harmonizome dataset HMDB Metabolites of Enzymes
Set type: metabolite
Association: protein-metabolite associations by manual literature curation
Measurement: association by literature curation

Genes (14):
- ENPP1 (ectonucleotide pyrophosphatase/phosphodiesterase 1)
- PYGL (glycogen phosphorylase L)
- GDPGP1 (GDP-D-glucose phosphorylase 1)
- GALT (galactose-1-phosphate uridylyltransferase)
- GBA1 (glucosylceramidase beta 1)
- PYGM (glycogen phosphorylase, muscle associated)
- PGM1 (phosphoglucomutase 1)
- NUDT14 (nudix hydrolase 14)
- PYGB (glycogen phosphorylase B)
- PGM3 (phosphoglucomutase 3)
- ENPP3 (ectonucleotide pyrophosphatase/phosphodiesterase 3)
- UGP2 (UDP-glucose pyrophosphorylase 2)
- PGM2L1 (phosphoglucomutase 2 like 1)
- PGM2 (phosphoglucomutase 2)

Gene set: Glucose 1-phosphate
Link: http://www.hmdb.ca/metabolites/HMDB01586
